Organism: Caenorhabditis elegans
Source: WormCat

Genes (36):
aha-1, ahr-1, cky-1, cnd-1, hlh-1, hlh-10, hlh-11, hlh-12, hlh-13, hlh-14, hlh-15, hlh-16, hlh-17, hlh-19, hlh-2, hlh-25, hlh-26, hlh-27, hlh-28, hlh-29, hlh-3, hlh-30, hlh-31, hlh-32, hlh-34,
hlh-4, hlh-6, hlh-8, hnd-1, lin-22, lin-32, mdl-1, mxl-1, mxl-2, mxl-3, ref-1

Category: Transcription factor: bHLH
